Immunodeficiency with factor H anomaly
Homo sapiens, Orphanet rare diseases and associated genes

A rare, genetic, primary immunodeficiency disease characterized by increased susceptibility to recurrent, usually severe, infections (particularly by  Neisseria meningitidis, Escherichia coli, and Haemophilus influenzae), renal impairment and/or autoimmune diseases, typically manifesting with otitis media, bronchitis, meningitis, and/or septicemia, as well as hematuria/proteinuria, asthma, nephrotic syndrome, hemolytic uremic syndrome, glomerulonephritis, and/or systemic lupus erythematosus. Laboratory serum analysis reveals, in addition to factor H deficiency, decreased complement factor B, properdin, complement C3 and terminal complement components.

Identifier: ORPHA:200421
Parent terms: is a Immunodeficiency due to a complement regulatory deficiency

Associated genes (1):
- CFH (complement factor H): disease-causing germline mutation(s)
